MP:0013278 decreased fasted circulating glucose level
Mus musculus, Enrichr library MGI Mammalian Phenotype 2017

Set type: genes associated with a phenotype

Genes (56):
- Slc24a5 (solute carrier family 24, member 5)
- Cacna1b (calcium channel, voltage-dependent, N type, alpha 1B subunit)
- Ppm1a (protein phosphatase 1A, magnesium dependent, alpha isoform)
- C1qtnf5 (C1q and tumor necrosis factor related protein 5)
- Alg10 (ALG10 alpha-1,2-glucosyltransferase)
- C5ORF30
- Prkaa2 (protein kinase, AMP-activated, alpha 2 catalytic subunit)
- Cyb561 (cytochrome b-561)
- Elmo1 (engulfment and cell motility 1)
- Fmo5 (flavin containing monooxygenase 5)
- Il18rap (interleukin 18 receptor accessory protein)
- Isca1 (iron-sulfur cluster assembly 1)
- Cabp1 (calcium binding protein 1)
- Gbe1 (1,4-alpha-glucan branching enzyme 1)
- Cldn13 (claudin 13)
- Dbn1 (drebrin 1)
- Helz2 (helicase with zinc finger 2, transcriptional coactivator)
- Kcnj11 (potassium inwardly rectifying channel, subfamily J, member 11)
- Irf8 (interferon regulatory factor 8)
- Ncoa1 (nuclear receptor coactivator 1)
- Cast (calpastatin)
- Vti1a (vesicle transport through interaction with t-SNAREs 1A)
- Plac9 (placenta specific 9)
- Alg2 (ALG2 alpha-1,3/1,6-mannosyltransferase)
- Hibadh (3-hydroxyisobutyrate dehydrogenase)
- Cand2 (cullin associated and neddylation dissociated 2 (putative))
- Itch (itchy, E3 ubiquitin protein ligase)
- Sptssb (serine palmitoyltransferase, small subunit B)
- Camk1 (calcium/calmodulin-dependent protein kinase I)
- Rexo2 (RNA exonuclease 2)
- Sox17 (SRY (sex determining region Y)-box 17)
- Vegfb (vascular endothelial growth factor B)
- Slc20a2 (solute carrier family 20, member 2)
- Rnf183 (ring finger protein 183)
- Map3k1 (mitogen-activated protein kinase kinase kinase 1)
- Bhlhe40 (basic helix-loop-helix family, member e40)
- Tmem79 (transmembrane protein 79)
- Adra2a (adrenergic receptor, alpha 2a)
- Nsd3 (nuclear receptor binding SET domain protein 3)
- Folr1 (folate receptor alpha)
- Srp9 (signal recognition particle 9)
- Lpin2 (lipin 2)
- CSHL1
- Gnao1 (guanine nucleotide binding protein, alpha O)
- Avp (arginine vasopressin)
- Klf9 (Kruppel-like transcription factor 9)
- Jup (junction plakoglobin)
- Agl (amylo-1,6-glucosidase, 4-alpha-glucanotransferase)
- Slc43a2 (solute carrier family 43, member 2)
- Nrxn1 (neurexin I)
- Cxcl9 (C-X-C motif chemokine ligand 9)
- Snx22 (sorting nexin 22)
- Tulp3 (TUB like protein 3)
- Rcc2 (regulator of chromosome condensation 2)
- Foxo6 (forkhead box O6)
- Cnot3 (CCR4-NOT transcription complex, subunit 3)
